Gene list: Influenza A virus (A/Shanghai/02/2013(H7N9)) PB1-F2 protein (gene: PB1-F2)
Species: Homo sapiens
Database: Enrichr library Virus-Host PPI P-HIPSTer 2020
Set type: human proteins that interact, or are predicted to interact, with a virus or viral protein
Resource: http://phipster.org/

Genes (50):
- SMAD3 (SMAD family member 3)
- PXN (paxillin)
- GRB2 (growth factor receptor bound protein 2)
- SFN (stratifin)
- EP300 (EP300 lysine acetyltransferase)
- YWHAH (tyrosine 3-monooxygenase/tryptophan 5-monooxygenase activation protein eta)
- STK3 (serine/threonine kinase 3)
- TNFRSF1A (TNF receptor superfamily member 1A)
- CSNK2A1 (casein kinase 2 alpha 1)
- TRIB3 (tribbles pseudokinase 3)
- TP53 (tumor protein p53)
- SRC (SRC proto-oncogene, non-receptor tyrosine kinase)
- STAT3 (signal transducer and activator of transcription 3)
- SEC61G (SEC61 translocon subunit gamma)
- STK32A (serine/threonine kinase 32A)
- CALM1 (calmodulin 1)
- APOA1 (apolipoprotein A1)
- RGS9 (regulator of G protein signaling 9)
- SQSTM1 (sequestosome 1)
- UBC (ubiquitin C)
- YWHAG (tyrosine 3-monooxygenase/tryptophan 5-monooxygenase activation protein gamma)
- UBD (ubiquitin like modifier D)
- CDK2 (cyclin dependent kinase 2)
- STAT1 (signal transducer and activator of transcription 1)
- MAFF (MAF bZIP transcription factor F)
- CTNNB1 (catenin beta 1)
- ATM (ATM serine/threonine kinase)
- IQCF5 (IQ motif containing F5)
- APC (APC regulator of Wnt signaling pathway)
- PPP1R2B (PPP1R2 family member B)
- GRK2 (G protein-coupled receptor kinase 2)
- CHRM3 (cholinergic receptor muscarinic 3)
- STMN4 (stathmin 4)
- MSN (moesin)
- YWHAZ (tyrosine 3-monooxygenase/tryptophan 5-monooxygenase activation protein zeta)
- IQCF3 (IQ motif containing F3)
- BRCA1 (BRCA1 DNA repair associated)
- ANXA8L1 (annexin A8 like 1)
- CASS4 (Cas scaffold protein family member 4)
- GSK3B (glycogen synthase kinase 3 beta)
- ATP1B1 (ATPase Na+/K+ transporting subunit beta 1)
- BAG3 (BAG cochaperone 3)
- VPS28 (VPS28 subunit of ESCRT-I)
- ARRB2 (arrestin beta 2)
- ALOX5AP (arachidonate 5-lipoxygenase activating protein)
- YWHAQ (tyrosine 3-monooxygenase/tryptophan 5-monooxygenase activation protein theta)
- YWHAE (tyrosine 3-monooxygenase/tryptophan 5-monooxygenase activation protein epsilon)
- EZR (ezrin)
- YWHAB (tyrosine 3-monooxygenase/tryptophan 5-monooxygenase activation protein beta)
- TUBB (tubulin beta class I)
